Organism: Homo sapiens
Source: miEAA, miRTarBase mature

microRNAs (42):
- hsa-miR-106b-5p
- hsa-miR-920
- hsa-miR-20b-5p
- hsa-miR-512-3p
- hsa-miR-186-3p
- hsa-miR-6726-5p
- hsa-miR-6836-3p
- hsa-miR-302a-3p
- hsa-miR-526b-3p
- hsa-miR-5589-5p
- hsa-miR-6827-5p
- hsa-miR-17-5p
- hsa-miR-520d-3p
- hsa-miR-4300
- hsa-miR-519d-3p
- hsa-miR-93-5p
- hsa-miR-520e-3p
- hsa-miR-5591-5p
- hsa-miR-106a-5p
- hsa-miR-6829-3p
- hsa-miR-5001-3p
- hsa-miR-6090
- hsa-miR-6744-3p
- hsa-miR-302d-3p
- hsa-miR-520a-3p
- hsa-miR-520g-3p
- hsa-miR-3192-5p
- hsa-miR-6778-3p
- hsa-miR-520h
- hsa-miR-373-3p
- hsa-miR-4731-5p
- hsa-miR-302c-3p
- hsa-miR-4757-5p
- hsa-miR-6763-3p
- hsa-miR-520c-3p
- hsa-miR-302b-3p
- hsa-miR-6791-3p
- hsa-miR-520b-3p
- hsa-miR-20a-5p
- hsa-miR-302e
- hsa-miR-150-5p
- hsa-miR-372-3p

microRNA set: C14orf119
